Organism: Homo sapiens
Source: Enrichr library Enrichr Users Contributed Lists 2020
Set type: gene lists contributed by users
Resource: https://maayanlab.cloud/Enrichr

Genes (939):
A1CF, A4GNT, AACS, AADAC, AADAT, AAMDC, ABAT, ABCA13, ABCA9, ABCC3, ABHD14A, ABHD14B, ABL2, ACMSD, ACOT1, ACOT11, ACOT13, ACOT2, ACOT9, ACSF2, ACSL4, ACSM1, ACSM5, ACSS1, ACSS3,
ACTN1, ACY1, ADAM8, ADAMTS1, ADAMTS4, ADAMTS5, ADD3, ADIG, ADIPOQ, ADM, ADORA2B, ADRM1, AFM, AFMID, AGMO, AK1, AK4, AK4P3, AKAP12, ALDH1A1, ALDH1L1, ALDH4A1, ALPL, AMPD3, AMT,
ANGPT1, ANGPTL3, ANGPTL4, ANGPTL7, ANPEP, ANXA1, ANXA2, ANXA2P2, ANXA3, APEH, APELA, APOD, APOE, AQP1, AQP11, AQP4, AQP6, ARG2, ARHGAP18, ARHGAP24, ARPC1B, ARSK, ASB9, ASCC1, ASL,
ASNS, ASPA, ATF1, ATF3, ATF4, ATP13A3, ATP4A, ATP6V0A4, ATP6V0D2, ATP6V0E2, ATP6V1B1, ATP6V1C2, AVPR2, B3GALNT1, B3GALT5, B3GAT2, B4GALNT1, BAG2, BAG3, BBS2, BCAT2, BCL3, BCO2, BDH1, BDH2,
BHMT2, BIRC3, BLVRB, BMP7, BPHL, BPIFC, BSND, BTG2, BTG3, C1RL, C7, C8A, CACNA2D2, CALB1, CAMK2N2, CAPN2, CARHSP1, CASR, CAST, CBR1, CCDC170, CCDC86, CCK, CCNL1, CD14,
CD180, CD33, CD36, CD44, CD68, CD74, CD93, CDCP1, CDH6, CDKL1, CDKN1A, CDT1, CEACAM1, CEACAM5, CEACAM6, CEACAM7, CEBPB, CEBPD, CELSR2, CENPT, CEP170, CEP192, CFD, CFI, CH25H,
CHAC1, CHIC2, CHKA, CHRNA4, CHRNB1, CHST11, CIDEC, CKS1B, CLCA1, CLCA2, CLCF1, CLDN10, CLDN19, CLDN3, CLDN4, CLDN8, CLEC2D, CLIC1, CLIC3, CLIC5, CLYBL, CMAS, CMBL, CMTR2, COL14A1,
COLGALT2, COPZ2, COX7A1, CPE, CPEB1, CPN1, CREM, CSF1R, CSRNP1, CSTB, CTSF, CTXN1, CUBN, CXADR, CXCL12, CXCR2, CYFIP2, CYP24A1, DAO, DBP, DCAF11, DCAF13, DCUN1D5, DCXR, DDIT3,
DDIT4, DDO, DDX21, DDX3Y, DECR2, DHRS11, DHRS3, DIO1, DLEC1, DMTN, DNAJB4, DNAJB9, DNAJC28, DOCK5, DPEP1, DPP4, DUSP10, DUSP14, DUSP15, DUSP4, DUSP5, DUSP8, DYNC2LI1, EAF1, EBP,
ECHDC3, EFHD1, EFHD2, EGF, EGFL6, EGR1, EGR2, EHD3, EIF2S2, EIF4EBP1, EIF6, ELF3, ELL, ELL2, ENPP3, ENTPD1, EPHA2, EPHX1, EPS8L3, ESRRB, ESRRG, ETF1, ETS2, EVC, F2R,
F2RL1, F3, F8, FABP4, FABP7, FADS1, FADS2, FAH, FAM107A, FAM135A, FAM13A, FAM151A, FAM171B, FAM20C, FAM219A, FAM81A, FBLIM1, FBLN5, FGA, FGB, FGF1, FGF9, FGG, FGGY, FHOD3,
FITM1, FKBP4, FKBP5, FLNC, FLRT1, FMO1, FN3K, FN3KRP, FOLH1, FOLH1B, FOSL1, FOSL2, FOXQ1, FRAS1, FRZB, FSTL3, FUT2, FUT2BP, FUT9, GABRB3, GADD45A, GADD45G, GALM, GALNT11, GAMT,
GAS2L3, GAS6, GATM, GBE1, GBP1, GBP2, GBP3, GC, GCAT, GCH1, GCNT1, GDA, GDF15, GFRA1, GGCX, GIMAP4, GJA1, GLA, GLB1L, GLB1L2, GLRX, GLYCTK, GNL3, GPM6A, GPR155,
GPRC5A, GRB7, GRIA3, GRTP1, GSTK1, GSTZ1, GTF2F1, GTF2I, GTPBP4, HAAO, HACL1, HAO2, HAVCR1, HBEGF, HDC, HESX1, HGD, HGSNAT, HHATL, HINT2, HLF, HMOX1, HNF1A, HNF4A, HNMT,
HP, HPCAL4, HPD, HPGD, HPGDS, HPR, HPS5, HSD11B2, HSD17B14, HSD17B2, HSP90AA1, HSP90AA4P, HSPA1A, HSPA1B, HSPA5, HSPB1, HSPB8, HYKK, ID4, IDH2, IER3, IER5, IFI44, IFNGR2, IFRD1,
IFT122, IFT172, IGF2, IGF2BP2, IGFALS, IGFBP1, IGFBP4, IGFBP5, IL17RB, IL1RN, IL2RG, IL34, IL6, IMPACT, INHBB, INPP5J, INSRR, IPCEF1, IPO7, IQGAP2, IRS1, ITGA1, ITGA5, ITGA8, ITGB8,
ITPR2, JADE3, JMJD8, JUN, JUNB, KCNE1, KCNIP2, KCNJ1, KCNJ13, KDELR3, KIF2A, KL, KLF10, KLF5, KLF6, KLHL21, KLHL3, KMO, KPNA2, KRT18, KRT19, KRT20, KRT8, KYNU, LCN2,
LGALS3, LGALS3BP, LHX1, LIN7A, LITAF, LLPH, LMAN2L, LONRF3, LOX, LRG1, LRP2, LRP4, LRP8, LRPAP1, LRRC31, LRRC32, LRRC52, LRRC59, LRRC61, LRRC66, LRRFIP2, LRRK2, LRRN1, LYPLAL1, LYSMD3,
LZTS3, MAF, MAFF, MAFK, MAGOH, MALL, MAP1B, MAP3K6, MAP3K7CL, MAPK6, MCCC2, ME3, MED7, MEF2D, MEP1B, MGAM, MGAT3, MGAT4A, MGST1, MIOX, MIR22, MIR22HG, MIR30E, MLEC, MLKL,
MME, MMP8, MOB3B, MOCOS, MORF4L2, MORN2, MOSPD1, MPC2, MPHOSPH6, MPST, MRPS18B, MSMO1, MTHFD1, MTHFD1L, MTHFD2, MVP, MXRA8, NAA25, NAT1, NAT2, NEK6, NFIL3, NFKBIZ, NGEF, NGF,
NIPAL1, NIPAL3, NIPSNAP1, NIT2, NME3, NME5, NMRK1, NMT2, NNT, NOP58, NOX4, NPAS2, NPC1, NPL, NPNT, NPY1R, NQO1, NR3C2, NR4A1, NRCAM, NREP, NRG1, NT5DC3, NTF3, OAT,
OGFOD3, OGN, OLFM3, OLFML1, OLFML3, OSBPL10, OSER1, OSMR, OXGR1, PAH, PAPSS2, PAQR9, PCK1, PCMTD2, PCNA, PDE1A, PDE7B, PDE9A, PDK1, PDK2, PDK4, PDLIM7, PDP2, PDPR, PDZK1,
PDZK1IP1, PDZK1P1, PER3, PFKM, PGAM2, PGD, PGM1, PGS1, PHLDA1, PHYHIP, PI4K2B, PIK3C2G, PINX1, PIR, PKP2, PLA2G5, PLAA, PLAT, PLAUR, PLBD1, PLEC, PLEKHA6, PLEKHO1, PLIN1, PLIN2,
PLK3, PLOD2, PLP2, PMEPA1, POLD4, POPDC3, POU3F3, PPARGC1A, PPIL6, PPM1J, PPP1R13L, PPP1R14B, PPP1R15A, PPP1R16B, PPP1R1A, PPP1R1B, PPRC1, PRELP, PRKAR2B, PRKCQ, PRKCZ, PRKX, PRKY, PRLR, PROCR,
PRODH2, PROK1, PROM1, PROM2, PROX1, PRPS2, PRR13, PRRG4, PSAT1, PSG1, PSG3, PSG4, PSG6, PSG7, PSG8, PSG9, PSMA1, PSMA2, PSMA5, PSMC6, PSMD1, PSMD12, PSMD14, PTER, PTGER1,
PTGER3, PTGER4, PTGR1, PTGR2, PTGS2, PTH1R, PTP4A1, PTPN12, PTPN23, PTPRD, PTPRN, PTPRO, PTRH1, PVALB, PVR, PXDC1, PXMP2, PZP, QDPR, QPRT, QSOX1, RAB11FIP3, RAB11FIP4, RAB17, RAB31,
RAB3IL1, RAD18, RANBP3L, RAP1GAP, RAP2B, RAPH1, RASGRP3, RBBP9, RBM3, RBP4, RCAN1, RDH16, RELL1, RETN, RHBDF2, RHBG, RHCG, RHOB, RHOBTB2, RHOC, RIOK3, RMDN2, RND3, RNF125, RNF152,
RNF186, RNF223, RNF39, RNMT, ROCK2, RRAS2, RSPH9, RTN4, RUNX1, S100A10, S100A6, S100A9, S1PR1, SARDH, SAV1, SBNO2, SCN4B, SCNN1G, SCP2, SEC14L3, SEC24D, SEMA3B, SEMA3C, SEMA4G, SEMA7A,
SERPINA6, SERPINE1, SFN, SFRP1, SFXN2, SGTB, SH3BP2, SHANK2, SHD, SHMT1, SHPK, SIAE, SIGLEC6, SIM1, SIRT3, SLC10A2, SLC10A5, SLC12A1, SLC12A6, SLC13A2, SLC13A3, SLC15A2, SLC16A1, SLC16A4, SLC16A6,
SLC16A7, SLC16A9, SLC17A2, SLC19A2, SLC1A1, SLC20A1, SLC22A13, SLC22A23, SLC22A7, SLC22A8, SLC23A1, SLC23A3, SLC25A11, SLC25A19, SLC25A21, SLC25A22, SLC25A23, SLC25A24, SLC25A35, SLC25A37, SLC26A4, SLC2A12, SLC2A13, SLC2A2, SLC2A4,
SLC35F1, SLC36A1, SLC37A4, SLC38A2, SLC39A14, SLC39A5, SLC39A6, SLC3A1, SLC44A4, SLC46A1, SLC4A1, SLC4A4, SLC5A1, SLC5A11, SLC5A12, SLC5A2, SLC5A6, SLC5A9, SLC67A2, SLC6A13, SLC6A19, SLC6A4, SLC6A9, SLC7A1, SLC7A11,
SLC7A5, SLC7A7, SLC7A8, SLC7A9, SLC8A1, SLC9A3, SLC9A8, SLCO4C1, SLIT2, SMARCA2, SMIM24, SMIM3, SMIM5, SMOX, SMPD2, SMPDL3B, SNRPA1, SNX10, SNX29, SNX29P2, SOCS3, SORD, SOSTDC1, SOX9, SPCS3,
SPHK1, SPIDR, SPP1, SPP2, SPRED3, SPRR1A, SPRR2A, SPRR2B, SPRR2D, SPRR2E, SPRR2F, SPRR2G, SPSB1, SQSTM1, SRD5A2, SRR, SRXN1, ST8SIA1, STAP1, STARD4, STARD8, STAT1, STAT3, STK17B, STK32B,
STRADB, STXBP4, SUCO, SULT1C2, SUOX, SUSD2, SUSD4, SV2A, SYNE4, SYPL2, TACSTD2, TAGLN, TBC1D15, TCEA3, TCF21, TET1, TEX30, TFAP2B, TGFBR1, TGIF1, TGM1, THBD, THNSL2, THRA, TIMP1,
TINAG, TINAGL1, TIPARP, TJP2, TLDC2, TLN2, TM6SF2, TMCC3, TMED5, TMED6, TMEM108, TMEM117, TMEM143, TMEM174, TMEM207, TMEM25, TMEM252, TMEM260, TMEM45A, TMEM52B, TMEM53, TMEM64, TMEM72, TMEM86A, TMEM86B,
TMEM97, TNC, TNFAIP8, TNFRSF10A, TNFRSF10B, TNFRSF10C, TNFRSF10D, TNFRSF12A, TNFSF10, TOX3, TPM4, TRABD2B, TRIB1, TRIL, TRIM47, TRMT10A, TRMT61A, TSPAN7, TTC36, TTLL7, TTPA, TTPAL, TUBB2A, TUBB4B, TUBB6,
TUFT1, TXNDC16, TXNRD1, TYW3, UBXN4, UCHL1, UCP2, UGCG, UGDH, UNC5C, USP14, UTY, VAT1, VEPH1, VGF, VKORC1, VTCN1, VWCE, WDR19, WNK4, WSB1, WWTR1, XDH, XIST, XPNPEP2,
XYLB, YPEL2, YWHAG, ZBTB16, ZC3H7A, ZCCHC9, ZDHHC21, ZFAND2A, ZFAND5, ZFP36, ZFYVE21, ZRANB1, ZSWIM4, ZWINT

Gene set: rhabdomyolysis GENE
